TG(18:1(9Z)/22:4(7Z,10Z,13Z,16Z)/18:3(9Z,12Z,15Z))
Homo sapiens, Harmonizome dataset HMDB Metabolites of Enzymes

Link: http://www.hmdb.ca/metabolites/HMDB50134
Set type: metabolite
Association: protein-metabolite associations by manual literature curation
Measurement: association by literature curation

Genes (34):
- SLC27A1 (solute carrier family 27 member 1)
- DGAT2 (diacylglycerol O-acyltransferase 2)
- APOA1 (apolipoprotein A1)
- MOGAT3 (monoacylglycerol O-acyltransferase 3)
- LIPC (lipase C, hepatic type)
- PNLIPRP1 (pancreatic lipase related protein 1)
- PNPLA4 (patatin like domain 4, phospholipase and triacylglycerol lipase)
- P4HB (prolyl 4-hydroxylase subunit beta)
- APOA4 (apolipoprotein A4)
- MTTP (microsomal triglyceride transfer protein)
- LIPA (lipase A, lysosomal acid type)
- LIPF (lipase F, gastric type)
- MOGAT1 (monoacylglycerol O-acyltransferase 1)
- LIPG (lipase G, endothelial type)
- CES1 (carboxylesterase 1)
- APOA5 (apolipoprotein A5)
- CETP (cholesteryl ester transfer protein)
- PNPLA3 (patatin like domain 3, 1-acylglycerol-3-phosphate O-acyltransferase)
- CPT2 (carnitine palmitoyltransferase 2)
- CD36 (CD36 molecule (CD36 blood group))
- CPT1A (carnitine palmitoyltransferase 1A)
- CPT1B (carnitine palmitoyltransferase 1B)
- PLB1 (phospholipase B1)
- PNLIPRP2 (pancreatic lipase related protein 2 (gene/pseudogene))
- APOC3 (apolipoprotein C3)
- CEL (carboxyl ester lipase)
- PNLIP (pancreatic lipase)
- LIPE (lipase E, hormone sensitive type)
- APOE (apolipoprotein E)
- LPL (lipoprotein lipase)
- MOGAT2 (monoacylglycerol O-acyltransferase 2)
- MGLL (monoglyceride lipase)
- APOB (apolipoprotein B)
- DGAT1 (diacylglycerol O-acyltransferase 1)
